Curated Gene Ontology annotations of one organism
Evidence codes: EXP inferred from experiment; IDA direct assay

double-stranded DNA binding (molecular function, GO:0003690)
- bat1 (Burkholderia TALE-like protein 1): enables, IDA PMID:24792163
- bat2 (Burkholderia TALE-like protein 2): enables, IDA PMID:24792163

phospholactate guanylyltransferase activity (molecular function, GO:0043814)
- cofC (3-phospho-D-glycerate guanylyltransferase): enables, EXP PMID:31469543

Organism: Mycetohabitans rhizoxinica HKI 454
